skeletal muscle
Homo sapiens, TISSUES (Jensen lab), knowledge channel; confidence from 1 to 5

A usually voluntary muscle made up of elongated, multinucleated, transversely striated muscle fibers, having principally bony attachments.

Identifier: BTO:0001103
Parent terms: is a muscle; part of vertebrate muscular system; part of skeletal system
Child terms with annotated genes: head muscle (1); thorax muscle (2); slow muscle (1)
Aspect: BrendaTissueOBO

Genes annotated directly: confidence 4, UniProtKB-RC (540):
AATF, ABCA10, ABCC5, ACADSB, ACO2, ACP1, ACTA1, ACTA2, ACTN2, ACTR2, ADHFE1, ADSL, AK1, AKAP13, ALB, ALPK2, AMOTL1, ANGPTL3, ANK1, ANKRD1, ANKRD2, ANKRD23, ANKRD9, ANO5, ANXA3,
AP4B1, APCS, APOA1, APOA2, APOBEC2, APOC2, AQP7, ARG1, ARHGAP29, ARPC4, ARPC4-TTLL3, ART1, ART3, ASB10, ASB12, ASB5, ATP1B4, ATP2A1, ATP2B1, ATP2B2, ATP5MK, ATP6V1G1, ATP8A1, ATRAID, BAD,
BAZ2B, BCL6, BCL7C, BIN1, BKGD, BLVRA, BPIFA1, BPIFB1, BPNT1, BROX, BZW2, C16orf89, C18orf32, C4BPB, C9orf78, CA3, CACNA1S, CACNB1, CACNG1, CACYBP, CALML6, CAMK2B, CASQ1, CASQ2, CAV3,
CCDC28B, CCDC85B, CCN5, CD247, CD36, CD63, CD99L2, CDH15, CECR2, CELF1, CFHR1, CFL2, CGRRF1, CHMP2A, CHRNA10, CLCN4, CLDN10, CLPP, CLPX, CLTCL1, CMBL, CMSS1, CMYA5, CNST, COLQ,
COPS2, COQ10A, COQ3, COQ8A, COX18, COX4I1, COX6B1, COX7A1, COX7C, CPB2, CPT1B, CRHR2, CRNN, CRYAB, CSRP3, CTC1, CUTC, CXCL13, CYSTM1, DAG1, DBNDD2, DCAF5, DCLRE1C, DES, DFFA,
DGKZ, DHRS4, DHRS7, DNAJB11, DNMBP, DNTTIP1, DOCK5, DOK4, DOK5, DTNB, DUSP13B, DYNLT1, DYSF, ECH1, EHHADH, EIF1AD, EIF3B, EIF3J, EIF3K, EIF4A2, EIF6, ENO3, ERAP2, ESRRG, ETFB,
ETFRF1, EXOC4, EYA4, FABP3, FAM50A, FBP2, FBXO32, FCHO2, FEM1A, FEM1C, FGG, FHL1, FHL2, FHL3, FILIP1, FILIP1L, FKBP3, FLII, FLNB, FLNC, FMO2, FNIP1, FUNDC2, FYCO1, GAMT,
GAS2, GCN1, GCSH, GEMIN2, GGCT, GRB10, GSTA4, GSTM4, GSTO2, GSTZ1, GYG1, H2AZ1, HACD1, HADH, HADHB, HAUS1, HAX1, HBB, HEXIM2, HK2, HMGCL, HRC, HSPB1, HSPB6, HTN1,
HTN3, IDI2, IFRD2, IGFN1, ILRUN, ING3, INMT, INO80C, INO80Cp, IRS1, ITGA7, ITGB1, ITGB1BP2, ITGB3, ITGB6, JSRP1, KALRN, KCNA3, KCNA4, KCNIP2, KCNJ12, KCTD20, KHSRP, KLHL41, LCMT1,
LCOR, LDB3, LEPROT, LLPH, LMOD2, LMOD3, LRRFIP2, LSMEM1, MAGED2, MAMSTR, MAP2K6, MAP2K7, MAP3K4, MAP4K3, MAPK12, MAPK6, MAPKBP1, MB, MCCC1, MECP2, MEF2A, MEF2B, MEF2C, MEMO1, MFAP5,
MID1IP1, MIER1, MIF4GD, MIPOL1, MLF1, MMADHC, MPC1, MPHOSPH6, MRPL28, MRPL37, MRPL46, MRPL49, MRPS7, MRRF, MS4A6A, MSS51, MSTN, MTMR6, MUSTN1, MYBPC1, MYBPC2, MYBPH, MYF5, MYF6, MYH1,
MYH13, MYH2, MYH3, MYH4, MYH7, MYH8, MYL1, MYL12A, MYL2, MYL3, MYL4, MYL6B, MYLK2, MYO10, MYO18B, MYOD1, MYOG, MYOM1, MYOM3, MYOT, MYOZ2, MYPN, NAE1, NARF, NCAM1,
NCOA1, NDUFA5, NDUFA6, NDUFA9, NECAB3, NEU3, NEURL2, NFATC3, NFIA, NFU1, NGDN, NIFK, NMD3, NNT, NOS1, NPEPPS, NR1D1, NR4A1, NR4A3, NRAP, NRP1, NSA2, NSMCE2, NSMCE3, NUDT6,
ORM2, P2RX6, PALMD, PALS1, PANK1, PARP8, PARVB, PATL1, PCBD2, PCGF5, PCMTD1, PCNA, PDE11A, PDE4DIP, PDE5A, PDE7A, PDLIM3, PFKFB3, PGA4, PGM1, PHKG1, PHTF2, PIK3R1, PKIA, PLA2G4C,
PLD1, PLGLB1, PLGLB2, PLXNA1, PLXNA2, PLXNA3, PMM1, POLR2C, POLR3GL, POPDC3, POU5F2, POU6F1, PPA2, PPARGC1A, PPDPFL, PPM1G, PPP1CC, PPP1R1C, PPP1R3A, PPP2CA, PRADC1, PRECSIT, PREX2, PRKAA2, PRKAG3,
PRKN, PRRC1, PSMA6, PSMB5, PSMC5, PSME4, PSMG2, PTP4A3, PTPN21, PTPRU, PWP1, RAB34, RABGGTB, RASIP1, RCAN3, REXO2, RGS1, RILP, RNF13, RNF144B, RORC, RPL36AL, RPL4, RPP38, RPS6KA3,
RRAD, RTN4, RYR1, RYR3, S100A8, SCHIP1, SCN1B, SCN4A, SCN7A, SDE2, SDHC, SDHD, SEC11A, SEH1L, SELENOW, SF3B3, SFPQ, SGCA, SGCB, SGCD, SGCZ, SGF29, SH3GLB1, SH3GLB2, SHISA4,
SHOX, SLC16A12, SLC19A2, SLC24A3, SLC25A26, SLC25A3, SLC2A3, SLC2A4RG, SLC31A1, SLC36A4, SLC41A1, SLC4A4, SLC4A7, SLC7A2, SLFN11, SLIRP, SLN, SMIM20, SMN1, SMN2, SMPX, SMYD1, SNAP25, SNRPA1, SNTB1,
SOCS3, SORBS1, SPRR3, SPTB, SPTBN1, SRL, SRPK3, SSB, SSPN, SSU72, STAC3, STX4, SUCLG1, SYNE1, SYNM, SYNPO, SYNPO2, SYPL2, TACC1, TACC2, TAFAZZIN, TATDN1, TBX1, TCAP, TCF12,
THRSP, TIMM17A, TIMM44, TLN2, TM9SF3, TMED10, TMEM101, TMEM150A, TMEM187, TMEM230, TMEM52, TMOD4, TMX3, TNKS2, TNMD, TNNC1, TNNC2, TNNI1, TNNI2, TNNT1, TNNT3, TP53BP1, TP63, TPD52L1, TPI1,
TPM3, TRAPPC3, TRDN, TRIM55, TRIM63, TRIM7, TTN, TUBA8, TUT7, TVP23B, TXLNA, TXLNB, UBA6, UBE2D1, UBE4B, UBFD1, UCP2, UCP3, UGP2, UROD, USE1, USO1, USP45, UTP11, VAMP1,
VDAC1, VGLL2, VIT, VLDLR, XIRP1, XIRP2, XPO4, YAF2, YIPF7, ZC3H7A, ZCCHC2, ZNF106, ZNF114, ZNF471, ZNF581
